# mitochondrial proton-transporting ATP synthase complex binding

Organism: Drosophila melanogaster
Source: Gene Ontology annotations
Aspect: molecular function
Evidence codes: ISS sequence or structural similarity

Binding to a mitochondrial proton-transporting ATP synthase complex.

Genes annotated directly (1):
- CG13551 (uncharacterized protein): enables, ISS

Identifier: GO:0140260
Parent terms: is a protein-containing complex binding
